Organism: Homo sapiens
Source: DisGeNET, all sources
Class: Disease or Syndrome

Score below 0.1, mostly text-mined (24):
ACE, CRP, ALB, CAD, CD40, CD40LG, EDN1, IL2, IL4, IL6, IL17A, KCNH1, LDLR, NOS3, SRGN, REN, SOS1, SULT1E1, THBD, TLR6, PLA2G15, ACSS2, ACCS, ENHO

Disease: Coronary artery ectasia
UMLS: C0878552
